Organism: Homo sapiens
Source: Enrichr library Rummagene signatures
Set type: gene sets mined from supplementary tables of open-access papers
Resource: https://rummagene.com/

Labelled up (58):
- OLFM2 (olfactomedin 2)
- MEGF10 (multiple EGF like domains 10)
- CRACD (capping protein inhibiting regulator of actin dynamics)
- HAS2 (hyaluronan synthase 2)
- CPNE5 (copine 5)
- SEZ6L (seizure related 6 homolog like)
- FBN2 (fibrillin 2)
- TNS3 (tensin 3)
- SPARCL1 (SPARC like 1)
- EGR2 (early growth response 2)
- BHLHE40 (basic helix-loop-helix family member e40)
- RGS16 (regulator of G protein signaling 16)
- GALNT18 (polypeptide N-acetylgalactosaminyltransferase 18)
- ENAH (ENAH actin regulator)
- WEE1 (WEE1 G2 checkpoint kinase)
- TPM1 (tropomyosin 1)
- IGF1R (insulin like growth factor 1 receptor)
- ANKRD33B (ankyrin repeat domain 33B)
- SNED1 (sushi, nidogen and EGF like domains 1)
- SEL1L3 (SEL1L family member 3)
- PLAT (plasminogen activator, tissue type)
- PMEPA1 (prostate transmembrane protein, androgen induced 1)
- TGFBI (transforming growth factor beta induced)
- CEMIP (cell migration inducing hyaluronidase 1)
- SIPA1L2 (signal induced proliferation associated 1 like 2)
- SAT1 (spermidine/spermine N1-acetyltransferase 1)
- THBS1 (thrombospondin 1)
- ENC1 (ectodermal-neural cortex 1)
- SNCAIP (synuclein alpha interacting protein)
- LTBP2 (latent transforming growth factor beta binding protein 2)
- MMP15 (matrix metallopeptidase 15)
- HRH1 (histamine receptor H1)
- MTERF4 (mitochondrial transcription termination factor 4)
- HMCN2 (hemicentin 2)
- CCN2 (cellular communication network factor 2)
- SYTL4 (synaptotagmin like 4)
- PIPOX (pipecolic acid and sarcosine oxidase)
- BCOR (BCL6 corepressor)
- TGFA (transforming growth factor alpha)
- SRPX2 (sushi repeat containing protein X-linked 2)
- ZNF365 (zinc finger protein 365)
- ATP7A (ATPase copper transporting alpha)
- ZEB1 (zinc finger E-box binding homeobox 1)
- MFAP4 (microfibril associated protein 4)
- LDLRAD4 (low density lipoprotein receptor class A domain containing 4)
- LEF1 (lymphoid enhancer binding factor 1)
- INSYN2A (inhibitory synaptic factor 2A)
- LIMS1 (LIM zinc finger domain containing 1)
- COL1A1 (collagen type I alpha 1 chain)
- SSH1 (slingshot protein phosphatase 1)
- SDK2 (sidekick cell adhesion molecule 2)
- ANXA5 (annexin A5)
- IGFBP5 (insulin like growth factor binding protein 5)
- PRKCA (protein kinase C alpha)
- CSMD2 (CUB and Sushi multiple domains 2)
- VEGFA (vascular endothelial growth factor A)
- LRIG3 (leucine rich repeats and immunoglobulin like domains 3)
- SKIL (SKI like proto-oncogene)

Gene set: PMC8972291-noab212 Suppl Supplementary Table s14.xlsx-Sheet1-GG16 48Hr Up Genes
Study: PMC8972291
